Organism: Caenorhabditis elegans
Source: WormEnrichr library GO Cellular Component GeneRIF Predicted zscore
Set type: genes predicted for the term from their co-expression with genes already linked to it

Genes (200):
cest-19, slo-1, sto-6, T28D6.4, twk-2, cab-1, nrx-1, tbc-8, Y73F8A.5, gpa-7, unc-17, jnk-1, mpz-1, kcnl-1, unc-41, fbxa-222, K05F1.6, unc-80, lgc-39, lev-10, aexr-3, trp-2, dgk-1, inx-1, prhg-1,
unc-36, egl-2, cdka-1, zig-5, cho-1, dmsr-6, lge-1, F32B5.7, aex-6, cal-4, unc-10, gbb-1, glc-3, nhr-1, pll-1, unc-43, ubc-21, unc-2, F25E5.16, pdf-1, nanp-1, sul-2, nlp-55, cah-2, ceh-24,
pde-3, F54E4.3, ZK265.7, cpna-5, unc-73, F20D6.8, tyra-3, arrd-17, lgc-56, sue-1, dmsr-8, rbf-1, M03C11.1, snt-3, nep-26, unc-104, F54C9.7, C03H5.6, nep-21, shw-1, ncx-4, aex-3, ckr-1, unc-7, avr-14,
unc-79, sto-2, crf-1, glb-24, sad-1, sbt-1, lad-2, cha-1, olrn-1, mgl-3, unc-25, tom-1, VM106R.1, apt-9, unc-9, ida-1, cmk-1, K09E9.4, rab-3, daf-37, nssp-70, daf-5, zag-1, W05H12.1, snt-4,
marc-5, dgk-3, npr-2, kvs-3, tag-180, rgs-6, F19C6.3, exp-2, arcp-1, H10E21.5, sipa-1, drn-1, pghm-1, snn-1, acy-2, gar-2, bug-1, pag-3, cah-6, flp-1, gbb-2, seb-3, amt-3, unc-14, pitp-1,
dyn-1, ZC581.9, frpr-9, H01G02.3, F21D12.3, ccb-1, dgk-5, jip-1, rhgf-1, snt-1, sng-1, ndrr-2, nep-11, T28D6.5, nlp-13, madd-4, twk-17, dmsr-1, pde-1, clip-1, egl-21, ptp-3, unc-47, frm-3, srsy-2,
qui-1, dop-5, hif-1, npr-3, kin-1, frm-8, unc-18, syd-1, abts-3, Y54G2A.26, eat-4, ckr-2, ssr-2, dop-1, sol-1, ubc-17, nlp-8, unc-13, unc-1, T12A7.2, pdfr-1, nlp-18, F28E10.1, unc-103, ptl-1,
pdl-1, cfi-1, nca-2, lgc-46, unc-58, tbc-16, tpa-1, trk-1, rimb-1, fmil-1, F10E7.9, mfsd-6, DH11.5, F54G2.1, npr-7, nssp-60, nrsn-1, pde-4, ilcr-1, plc-1, gpcp-1, glr-5, glb-25, C29H12.6, clh-2

Set: neurotransmitter receptor complex (GO:0098878)
